Organism: Homo sapiens
Source: Enrichr library DisGeNET
Set type: genes associated with a disease
Resource: https://www.disgenet.org

Genes (21):
- GABRD (gamma-aminobutyric acid type A receptor subunit delta)
- MBD5 (methyl-CpG binding domain protein 5)
- FLII (FLII actin remodeling protein)
- SKI (SKI proto-oncogene)
- OCRL (OCRL inositol polyphosphate-5-phosphatase)
- DHCR7 (7-dehydrocholesterol reductase)
- HPRT1 (hypoxanthine phosphoribosyltransferase 1)
- MAOA (monoamine oxidase A)
- ALDH5A1 (aldehyde dehydrogenase 5 family member A1)
- HECW2 (HECT, C2 and WW domain containing E3 ubiquitin protein ligase 2)
- PRDM16 (PR/SET domain 16)
- IQSEC2 (IQ motif and Sec7 domain ArfGEF 2)
- DEAF1 (DEAF1 transcription factor)
- RPL10 (ribosomal protein L10)
- NTRK1 (neurotrophic receptor tyrosine kinase 1)
- TKT (transketolase)
- RAI1 (retinoic acid induced 1)
- KCNAB2 (potassium voltage-gated channel subfamily A regulatory beta subunit 2)
- RERE (arginine-glutamic acid dipeptide repeats)
- POGZ (pogo transposable element derived with ZNF domain)
- NIPBL (NIPBL cohesin loading factor)

Set: Self-Injurious Behavior
